Organism: Mus musculus
Source: MSigDB 2026.2.Mm, GO biological process

Members (29):
Prkaa1 Scn11a Gnai1 Ccl19 P2ry4 Acaca Ptger2 Tgfbr3 Gnas Akap8 Akt1 Ppp1r9b Ccl21a Gnaq Aanat Tnfsf4 Prkce Gnrh1 Prkaa2 P2ry6 Adcy6 Sfrp1 Ptger3 Ccl21b Ptger4
Ptger1 Cyp27b1 Ccr7 Oxt

Gene list: GOBP_RESPONSE_TO_PROSTAGLANDIN_E
response to prostaglandin E
Exact source: GO:0034695
